Organism: Homo sapiens
Source: DGIdb

Targets (4):
- MAPK7 (mitogen-activated protein kinase 7): inhibitor; GuideToPharmacology
- DCLK2 (doublecortin like kinase 2): inhibitor; GuideToPharmacology
- TNK1 (tyrosine kinase non receptor 1): inhibitor; GuideToPharmacology
- PLK4 (polo like kinase 4): inhibitor; GuideToPharmacology

Compound: XMD8-92
